Disease: carotenemia
Species: Danio rerio
Database: Alliance of Genome Resources disease annotations
Description: An acquired metabolic disease that is characterized by yellow-orange skin pigmentation due to high levels of carotene in blood.
Identifier: DOID:9969
Synonyms: hypercarotinemia
Parent terms: is a acquired metabolic disease
Evidence codes: IEA electronic annotation

Associated genes (2):
- bco1 (beta-carotene oxygenase 1): implicated via orthology, IEA based on BCO1 (Hsa)
- bco1l (beta-carotene oxygenase 1, like): implicated via orthology, IEA based on BCO1 (Hsa)
